# RIS

Organism: Caenorhabditis elegans
Source: WormBase anatomy annotations

Neuron class of one ring interneuron.

Genes expressed here (66):
- irx-1 (Putative iroquois-class homeodomain protein irx-1): WBPaper00060123 | enriched, WBPaper00058969; WBPaper00061340
- Y57G11C.46 (Serpentine Receptor, class T): enriched, WBPaper00058969; WBPaper00061340; WBPaper00061651; 1 more
- sprr-2 (Sex peptide receptor-related protein 2): enriched, WBPaper00058969; WBPaper00061340; WBPaper00061651; 1 more
- glr-1 (Glutamate receptor 1): WBPaper00002309; WBPaper00006180; WBPaper00060815 | enriched, WBPaper00058969; WBPaper00061340
- pbo-5 (Proton-gated ion channel subunit pbo-5): WBPaper00031426
- avr-15 (Ig-like domain-containing protein;Neurotransmitter-gated ion-channel transmembrane domain-containing protein): enriched, WBPaper00058969; WBPaper00061340; WBPaper00061651; 1 more
- twk-40 (Potassium channel domain-containing protein): WBPaper00064001
- syg-1 (Ig-like domain-containing protein;Synaptogenesis protein syg-1): WBPaper00033047 | enriched, WBPaper00061340
- srab-20 (Serpentine Receptor, class AB (Class A-like)): WBPaper00060815
- inx-7 (Innexin;Innexin-7): WBPaper00034741
- K02F2.5 (Conserved secreted protein): enriched, WBPaper00058969; WBPaper00061340; WBPaper00061651; 1 more
- ZC581.9 (Protein kinase domain-containing protein): enriched, WBPaper00058969; WBPaper00061340; WBPaper00061651; 1 more
- lin-41 (Protein lin-41): WBPaper00061922 | enriched, WBPaper00058969
- unc-46 (Lysosome-associated membrane glycoprotein 5): WBPaper00050266; WBPaper00060815 | enriched, WBPaper00058969; WBPaper00061340; WBPaper00061651; 1 more
- efn-2 (Ephrin RBD domain-containing protein): WBPaper00044067 | enriched, WBPaper00058969
- srx-9 (7TM GPCR serpentine receptor class x (Srx) domain-containing protein): enriched, WBPaper00061340; WBPaper00061651; WBPaper00065841
- nhr-56 (NR LBD domain-containing protein;Nuclear Hormone Receptor family): enriched, WBPaper00061340; WBPaper00061651
- ckr-1 (G-protein coupled receptors family 1 profile domain-containing protein): WBPaper00062141; WBPaper00062494 | enriched, WBPaper00058969; WBPaper00061340; WBPaper00065841
- nmr-1 (LITAF domain-containing protein): WBPaper00060815
- C15C8.4 (Alpha-2-macroglobulin RAP C-terminal domain-containing protein): WBPaper00044287; WBPaper00060815
- aptf-1 (Transcription factor aptf-1): WBPaper00044407 | enriched, WBPaper00058969; WBPaper00061340; WBPaper00061651; 1 more
- flp-11 (SPLDEEDFAPESPLQ-amide): WBPaper00049336 | enriched, WBPaper00058969; WBPaper00061340; WBPaper00061651; 1 more
- unc-47 (Vesicular GABA transporter): WBPaper00002911; WBPaper00003619; WBPaper00006180; 1 more | enriched, WBPaper00058969; WBPaper00061340; WBPaper00061651; 1 more
- nlr-1 (Neurexin like receptor 1): WBPaper00037763 | enriched, WBPaper00058969; WBPaper00065841
- srx-2 (7TM GPCR serpentine receptor class x (Srx) domain-containing protein): enriched, WBPaper00058969; WBPaper00061340; WBPaper00061651; 1 more
- egl-3 (Neuroendocrine convertase 2): enriched, WBPaper00058969; WBPaper00061340; WBPaper00061651; 1 more
- unc-25 (Glutamate decarboxylase;Glutamate decarboxylase 1): WBPaper00001759; WBPaper00003350; WBPaper00003619; 1 more | enriched, WBPaper00058969; WBPaper00061340; WBPaper00061651; 1 more
- R07A4.2 (uncharacterized protein): enriched, WBPaper00058969; WBPaper00061340; WBPaper00061651; 1 more
- F46C5.4 (uncharacterized protein): enriched, WBPaper00058969; WBPaper00061340; WBPaper00061651; 1 more
- nlp-99 (Neuropeptide-Like Protein): enriched, WBPaper00058969; WBPaper00061340; WBPaper00061651; 1 more
- nlp-11 (Neuropeptide-like peptide 11): enriched, WBPaper00058969; WBPaper00061340; WBPaper00061651; 1 more
- snf-11 (Transporter): WBPaper00024600; WBPaper00027352
- sng-1 (Synaptogyrin homolog 1): WBPaper00039786 | enriched, WBPaper00061340
- dop-1 (Dopamine receptor 1): WBPaper00006180 | enriched, WBPaper00058969; WBPaper00065841
- nlp-58 (Neuropeptide-Like Protein): WBPaper00061368
- nlp-15 (Neuropeptide-Like Protein): WBPaper00060480
- exc-7 (RRM domain-containing protein): WBPaper00058767 | enriched, WBPaper00058969
- T14B4.8 (ANAPC4_WD40 domain-containing protein;DPPIV_N domain-containing protein): enriched, WBPaper00058969; WBPaper00061340; WBPaper00061651; 1 more
- unc-9 (Innexin;Innexin unc-9): WBPaper00034741 | enriched, WBPaper00058969
- srg-14 (Serpentine receptor class gamma-14): WBPaper00053510
- tax-6 (Serine/threonine-protein phosphatase 2B catalytic subunit): WBPaper00005148 | enriched, WBPaper00058969
- frpr-6 (G-protein coupled receptors family 1 profile domain-containing protein): enriched, WBPaper00058969; WBPaper00061340; WBPaper00061651; 1 more
- F46C5.7 (uncharacterized protein): enriched, WBPaper00058969; WBPaper00061340; WBPaper00061651; 1 more
- cam-1 (Tyrosine-protein kinase receptor cam-1): WBPaper00003851
- pdf-2 (Pigment dispersing factor homolog pdf-2): WBPaper00035124
- ptb-1 (RRM domain-containing protein): enriched, WBPaper00058969; WBPaper00061340; WBPaper00061651; 1 more
- nhr-67 (Nuclear hormone receptor family member nhr-67): WBPaper00035106 | enriched, WBPaper00058969; WBPaper00061340; WBPaper00061651; 1 more
- nssp-89 (Neuropeptide-Like Protein): enriched, WBPaper00058969; WBPaper00061340; WBPaper00061651; 1 more
- lgc-58 (Ligand-Gated ion Channel): enriched, WBPaper00058969; WBPaper00061340; WBPaper00061651; 1 more
- nssp-20 (Activin_recp domain-containing protein): enriched, WBPaper00058969; WBPaper00061340; WBPaper00061651; 1 more
- C10C6.7 (uncharacterized protein): WBPaper00049336 | enriched, WBPaper00058969; WBPaper00061340; WBPaper00061651; 1 more
- nssp-56 (Neuropeptide-Like Protein): enriched, WBPaper00058969; WBPaper00061340; WBPaper00061651; 1 more
- lim-6 (LIM/homeobox protein lim-6): WBPaper00003509; WBPaper00060123; WBPaper00060815 | enriched, WBPaper00058969; WBPaper00061340; WBPaper00065841
- srd-32 (Serpentine receptor class delta-32): WBPaper00053510 | enriched, WBPaper00058969; WBPaper00065841
- sue-1 (C2 domain-containing protein): enriched, WBPaper00058969; WBPaper00061340; WBPaper00061651; 1 more
- hst-3.1 (Sulfotransferase domain-containing protein): WBPaper00041895 | enriched, WBPaper00061340
- alr-1 (Homeobox ARX homolog alr-1): WBPaper00025052; WBPaper00026656 | enriched, WBPaper00058969; WBPaper00061340
- nlp-8 (SFDRMGGTEFGLM): enriched, WBPaper00058969; WBPaper00061340; WBPaper00061651; 1 more
- zig-5 (Zwei Ig domain protein zig-5): WBPaper00006180 | enriched, WBPaper00058969; WBPaper00065841
- nssp-51 (Neuropeptide-Like Protein): enriched, WBPaper00058969; WBPaper00061340; WBPaper00061651; 1 more
- ocr-2 (Ion transport domain-containing protein): WBPaper00060815
- inx-6 (Innexin-6): WBPaper00034741
- ser-4 (G-protein coupled receptors family 1 profile domain-containing protein): WBPaper00006180; WBPaper00062573 | enriched, WBPaper00058969; WBPaper00065841
- T05E7.4 (DUF7027 domain-containing protein): enriched, WBPaper00058969; WBPaper00061340; WBPaper00061651; 1 more
- ins-10 (INSulin related): WBPaper00045249
- unc-80 (Protein unc-80): WBPaper00064001 | enriched, WBPaper00058969; WBPaper00061340

Genes expressed here: WBPaper00060123 (13):
- ceh-100 (Homeobox domain-containing protein)
- ceh-21 (Homeobox protein ceh-21)
- ceh-30 (Homeobox protein ceh-30)
- ceh-38 (Homeobox protein ceh-38;One cut domain family member)
- ceh-39 (Homeobox protein ceh-39)
- ceh-41 (Homeobox domain-containing protein)
- ceh-44 (Homeobox protein cut-like ceh-44)
- ceh-48 (One cut domain family member)
- ceh-58 (Homeobox domain-containing protein)
- ceh-74 (Homeobox domain-containing protein)
- ceh-82 (Homeobox domain-containing protein)
- ceh-88 (Homeobox domain-containing protein)
- ceh-89 (Homeodomain-only protein)

Genes expressed here: enriched, WBPaper00058969 (354):
aat-5, abts-3, acc-1, acc-4, acr-2, ador-1, AH9.6, aip-1, akt-1, akt-2, amt-2, anat-1, apd-3, apl-1, apt-9, arrd-13, arrd-15, arrd-20, asd-1, azin-1, B0198.2, B0228.6, B0464.9, bed-2, bkip-1,
bmy-1, C01C4.3, C08G5.7, C11H1.7, C17E4.10, C24A8.6, C26D10.6, C34F6.10, C34F6.9, C35E7.2, C36C9.10, C44H4.6, C46C2.2, C46F11.6, C50F4.6, C53C7.5, cah-6, calf-1, calu-2, cblc-1, cdgs-1, cdh-4, ced-6, cfz-2, chd-3,
chd-7, ckr-2, cls-2, cmk-1, cnt-1, ctbp-1, ctc-1, ctc-3, ctn-1, cutl-23, cyp-31A2, D2096.10, daf-14, daf-16, daf-38, daf-4, daf-5, dct-1, ddr-2, dep-1, DH11.2, DH11.5, dmd-6, dmd-7, dmsr-1,
dmsr-6, dnj-13, dnj-5, dop-3, dos-3, dpsm-1, dpy-21, drap-1, drn-1, dyn-1, E01G6.2, eat-16, eel-1, egl-18, egl-19, egl-4, egl-9, elks-1, elt-6, F02A9.1, F07H5.3, F11C1.7, F17C8.6, F21D12.3, F27C1.2,
F30A10.3, F31A3.5, F32B4.5, F33G12.6, F35A5.8, F37A8.5, F43C9.2, F44E2.3, F44E5.4, F44E5.5, F48G7.4, F52G3.1, F54C9.7, F54E4.3, F55D10.4, fbxl-1, feh-1, flp-26, flp-27, frm-1, frpr-19, fzr-1, gei-3, gei-8, gfrl-1,
glb-10, glb-12, glb-18, goa-1, gpb-1, grk-1, gsa-1, gst-11, gtr-1, H10D18.5, hda-3, henn-1, hid-1, hif-1, his-35, hmr-1, hpk-1, hsp-110, hsp-16.1, hsp-16.11, hsp-16.2, hsp-16.41, hsp-16.48, hsp-70, igcm-4,
ilcr-1, inos-1, inx-1, irk-1, jip-1, jmjd-2, K01A6.6, K02E10.7, K10G9.2, K11C4.2, kal-1, kcnl-1, kcnl-2, kin-15, kin-19, kin-2, klp-4, klu-1, kvs-2, kvs-4, lact-4, lad-2, lap-2, lec-3, let-60,
lev-10, lgc-39, lgc-46, lgc-50, lgc-54, lgc-55, lin-10, lmd-3, lron-10, lron-11, M02B1.3, M05D6.5, maea-1, mbk-2, mca-3, mec-12, mef-2, miz-1, mml-1, mpz-1, mrpl-22, msi-1, mtm-6, mvk-1, nab-1,
nac-3, ncx-4, ndrr-2, nep-11, nfki-1, nhr-17, nhr-188, nhr-71, nhx-4, nlp-49, npr-23, npr-43, nra-1, nsf-1, nssp-21, nssp-70, nsy-1, nte-1, nurf-1, octr-1, odr-2, oga-1, ogt-1, olrn-1, osta-2,
pac-1, paf-2, pan-1, par-1, par-5, pdfr-1, peli-1, pept-3, pitp-1, pkg-2, pkhm-2, pll-1, pmk-2, ppk-1, pptr-1, pqn-87, ptp-4A2, R03G5.6, R04E5.8, R07D5.2, R107.5, R10E4.1, R74.8, rab-14, rab-37,
rabx-5, rbr-2, rgef-1, rgs-1, rhgf-2, ric-4, rig-1, rimb-1, rpm-1, rund-1, saeg-1, scd-1, scp-1, sea-2, sec-6, sem-5, ser-6, snb-1, snn-1, snt-1, snt-3, snt-4, snt-5, spat-2, spc-1,
spe-15, spe-47, ssl-1, sta-1, sto-4, str-154, sur-6, svh-5, svop-1, syd-9, T01G1.2, T04A8.18, T04C9.1, T04D3.5, T07E3.3, T07F12.4, T10B10.4, T10G3.8, T12A7.2, T12D8.5, T23F11.4, T23G5.2, T24B8.3, T24C4.5, tent-5,
thoc-2, tmem-184, trxr-2, tsct-1, ttll-12, tyra-2, ubc-17, ubc-3, unc-10, unc-108, unc-119, unc-13, unc-18, unc-2, unc-32, unc-34, unc-36, unc-40, unc-51, unc-57, unc-58, unc-73, unc-76, vbh-1, vps-25,
W03G11.4, W06H8.5, W07E11.1, wdfy-3, wnk-1, wrk-1, xbx-6, Y105C5A.15, Y119D3B.12, Y17G7B.17, Y37F4.1, Y37H2A.1, Y39A1A.24, Y40C5A.4, Y43E12A.2, Y43F8B.2, Y44A6C.1, Y53F4B.45, Y54G2A.26, Y54G2A.41, Y59C2A.3, Y69A2AR.16, Y97E10C.1, zag-1, ZC443.4,
zfp-1, ZK1073.2, ZK470.2, ZK652.8

Genes expressed here: enriched, WBPaper00058969; WBPaper00065841 (51):
- nssp-3 (Neuropeptide-Like Protein)
- snt-7 (C2 domain-containing protein)
- dmsr-3 (G-protein coupled receptors family 1 profile domain-containing protein)
- pqn-89 (Prion-like-(Q/N-rich)-domain-bearing protein)
- arrd-26 (Arrestin C-terminal-like domain-containing protein)
- mgl-2 (G-protein coupled receptors family 3 profile domain-containing protein)
- bus-1 (Acyltransferase)
- spv-1 (F-BAR domain-containing protein;Spermathecal Physiology Variant)
- C04E6.12 (TIL domain-containing protein)
- glb-7 (Globin domain-containing protein)
- gcy-29 (Receptor-type guanylate cyclase gcy-29)
- C47E8.3 (G-protein coupled receptors family 1 profile domain-containing protein)
- tiam-1 (DH domain-containing protein)
- acr-19 (AcetylCholine Receptor)
- gtnt-48 (Glycosyltransferase family 92 protein)
- C05C12.6 (uncharacterized protein)
- nlp-35 (Neuropeptide-Like Protein)
- pde-3 (Phosphodiesterase;putative 3',5'-cyclic phosphodiesterase pde-3)
- R07E4.1 (Fibronectin type-III domain-containing protein)
- dmsr-2 (G-protein coupled receptors family 1 profile domain-containing protein)
- scd-2 (ALK tyrosine kinase receptor homolog scd-2)
- mct-6 (Major facilitator superfamily (MFS) profile domain-containing protein)
- T10G3.2 (G protein-coupled receptor)
- sulp-4 (STAS domain-containing protein)
- C34C6.3 (EGF-like domain-containing protein)
- H04M03.12 (Ras-associating domain-containing protein)
- plc-3 (1-phosphatidylinositol 4,5-bisphosphate phosphodiesterase gamma plc-3)
- tag-89 (G-protein coupled receptors family 1 profile domain-containing protein)
- lgc-10 (Neur_chan_LBD domain-containing protein)
- npr-16 (G-protein coupled receptors family 1 profile domain-containing protein)
- C39B10.1 (G-protein coupled receptors family 1 profile domain-containing protein)
- igcm-2 (B-cell receptor CD22-like)
- nep-26 (Neprilysin)
- frpr-3 (G-protein coupled receptors family 1 profile domain-containing protein)
- F58E6.13 (DDE_Tnp_Tn3 domain-containing protein;EGF-like domain-containing protein;uncharacterized protein)
- glb-23 (Globin domain-containing protein)
- grl-8 (Ground-like domain-containing protein)
- npr-6 (G-protein coupled receptors family 1 profile domain-containing protein)
- set-11 (SET domain-containing protein)
- ztf-14 (C2H2-type domain-containing protein)
- frpr-16 (G-protein coupled receptors family 1 profile domain-containing protein)
- F54H5.14 (Lipid-binding serum glycoprotein C-terminal domain-containing protein)
- F32D1.3 (TPR_REGION domain-containing protein;dolichyl-phosphate-mannose--protein mannosyltransferase)
- ace-3 (Carboxylic ester hydrolase)
- ncs-6 (EF-hand domain-containing protein)
- lgc-4 (Ligand-gated ion channel 4)
- npr-32 (G-protein coupled receptors family 1 profile domain-containing protein)
- T21D12.12 (BPTI/Kunitz inhibitor domain-containing protein)
- npr-4 (G-protein coupled receptors family 1 profile domain-containing protein)
- C35E7.11 (Glutamic acid-rich protein-like)
- frpr-7 (G-protein coupled receptors family 1 profile domain-containing protein)

Genes expressed here: enriched, WBPaper00058969; WBPaper00061340; WBPaper00065841 (26):
- acy-2 (adenylate cyclase)
- arrd-17 (Arrestin domain-containing protein 17)
- C17H11.1 (G-protein coupled receptors family 1 profile domain-containing protein)
- C54D10.5 (G-protein coupled receptors family 1 profile domain-containing protein)
- ceh-62 (Homeobox protein ceh-62)
- dop-5 (G-protein coupled receptors family 1 profile domain-containing protein)
- F14B6.2 (Lactamase_B domain-containing protein)
- F38B6.6 (Protein O-mannosyl-transferase F38B6.6)
- let-23 (Receptor tyrosine-protein kinase let-23;receptor protein-tyrosine kinase)
- lgc-53 (Neur_chan_memb domain-containing protein)
- M176.5 (Venom protein)
- nlp-67 (Neuropeptide-Like Protein)
- npr-13 (G-protein coupled receptors family 1 profile domain-containing protein;G_PROTEIN_RECEP_F1_2 domain-containing protein)
- npr-17 (putative G-protein coupled receptor C06G4.5)
- npr-29 (putative G-protein coupled receptor npr-29)
- nssp-74 (DUF19 domain-containing protein)
- R11F4.2 (G-protein coupled receptors family 1 profile domain-containing protein)
- R13H4.7 (G_PROTEIN_RECEP_F1_2 domain-containing protein)
- ser-7 (G-protein coupled receptors family 1 profile domain-containing protein)
- sphr-1 (G-protein coupled receptors family 1 profile domain-containing protein)
- sprr-1 (G-protein coupled receptors family 1 profile domain-containing protein)
- sto-6 (Band 7 domain-containing protein)
- tag-180 (VWFA domain-containing protein)
- tkr-1 (putative G-protein coupled receptor tkr-1)
- trp-1 (Transient receptor ion channel domain-containing protein;Transient-receptor-potential-like protein)
- unc-77 (Sodium leak channel NALCN)

Genes expressed here: enriched, WBPaper00058969; WBPaper00061340 (83):
nssp-60, T02E9.5, nlf-1, Y57G11C.22, W02C12.2, nssp-64, cysl-1, M03C11.1, qui-1, F55C12.4, kin-1, T10B5.4, F10E7.9, F20D6.8, T19D7.5, C09G1.4, gpr-158, ZK816.1, cccp-1, slc-17.1, rgs-6, cdka-1, H35B03.1, Y41E3.7, H14E04.3,
lin-24, unc-104, ZK287.1, tpa-1, mcp-1, T14G11.1, W05H12.1, Y73F8A.5, sipa-1, F32B5.7, glb-32, nrx-1, C50D2.2, Y54E10BL.3, rbf-1, rab-3, unc-26, T19D12.6, T02E1.8, nca-2, aex-6, H10E21.5, cutl-15, nssp-40, K09F5.6,
pqn-65, znf-474, sol-2, sto-5, pkc-1, dkf-2, unc-79, F23C8.13, F56F10.2, mfsd-6, Y40B10A.9, smvt-1, cah-1, tbc-18, casy-1, tpan-1, egl-8, F28E10.1, H11E01.3, cla-1, ida-1, frm-8, abts-1, tbc-16, trk-1,
ccdc-149, tol-1, aex-3, cpx-1, F40A3.7, sad-1, Y106G6G.2, ptr-5

Genes expressed here: enriched, WBPaper00058969; WBPaper00061340; WBPaper00061651 (13):
K10C8.4 C05D12.7 exp-2 Y51H4A.1 pghm-1 cal-4 cab-1 C54E4.4 sbt-1 nrsn-1 F54G2.1 pgal-1 egl-21

Genes expressed here: enriched, WBPaper00058969; WBPaper00061651; WBPaper00065841 (10):
F36D4.4, B0361.4, ilys-4, srg-69, flp-34, pamn-1, ZK1307.7, nlp-13, F36G3.3, nssp-13

Genes expressed here: enriched, WBPaper00058969; WBPaper00061651 (8):
akap-1 istr-1 linc-7 rcan-1 rskn-1 srlf-31 taap-1 Y41C4A.17

Genes expressed here: enriched, WBPaper00061340 (129):
glb-29, unc-53, tmem-135, ZK899.1, F35D2.3, mop-25.3, myo-1, tbc-7, K01A12.2, Y43F8C.3, C51E3.10, Y34D9A.8, tom-1, nta-1, cdkl-1, F46A9.1, srh-67, F46C5.2, C49C8.8, acy-1, R08D7.5, T04F8.9, R08D7.4, H10D18.1, hrpk-2,
F15D3.4, Y54G2A.37, pes-7, F26F12.8, syd-1, scly-1, ZK1010.10, B0457.6, jkk-1, F15G9.1, gpla-1, Y73B6BL.270, F55H12.3, B0198.3, lim-9, F18A11.5, Y17G7B.22, cox-5B, dgk-1, ric-19, lgc-47, marc-4, eva-1, fbxa-37, lst-5,
arrd-4, aex-2, rab-19, B0563.1, F28F9.2, tbc-8, rabi-1, sdz-24, B0250.18, F58H1.5, max-1, nlp-48, unc-41, hlh-13, madd-4, K10H10.10, trpa-1, ubh-1, unc-130, sul-1, ZK177.11, maph-1.1, hot-5, acr-12, sulp-1,
T10B5.10, ceh-54, pqn-18, nhr-18, gar-1, lgc-57, Y53F4B.20, EGAP2.2, syg-2, srab-14, F58F12.3, atg-16.2, nssp-53, mnr-1, flp-1, C55C3.8, F29A7.4, C07B5.8, F54F12.2, nlp-14, C35A11.4, glc-4, ben-1, cdh-9, Y5H2B.3,
Y57A10C.9, Y67A10A.7, K08H10.10, cle-1, rga-9, fbl-1, F38B2.4, F10D11.3, srsx-15, trak-1, W10C4.1, Y37E11AL.2, che-10, ttr-3, fbxa-137, clp-1, R11G10.3, ceh-27, glb-27, glna-3, frpr-1, dsh-1, shk-1, W01C8.5, C14A11.2,
F12E12.12, fmi-1, trh-1, nhr-32

Genes expressed here: enriched, WBPaper00061340; WBPaper00065841 (8):
- F35H12.6 (Movement protein)
- W02H3.3 (DUF148 domain-containing protein)
- Y44A6D.7 (Bm594)
- zmp-6 (Peptidase metallopeptidase domain-containing protein)
- egl-13 (HMG box domain-containing protein;Transcription factor egl-13)
- srsx-18 (G-protein coupled receptors family 1 profile domain-containing protein)
- ZC15.10 (FRIGIDA-like protein)
- T25B9.3 (Cystatin domain-containing protein)

Genes expressed here: enriched, WBPaper00061651 (21):
dars-1, F17C11.11, F43C1.7, F54B11.5, F58H10.1, fbxa-3, grp-1, gst-7, let-355, nfx-1, pde-12, pgp-6, rha-2, rop-1, sars-1, tif-1A, vms-1, Y53F4B.14, ZC449.8, ZK380.6, znf-598

Genes expressed here: enriched, WBPaper00061651; WBPaper00065841 (4):
set-18 W05G11.8 nssp-77 nssp-68

Genes expressed here: enriched, WBPaper00065841 (63):
ins-27, CD4.1, gap-1, npr-7, col-83, srsx-17, ace-4, F10C2.9, dmsr-4, F57H12.5, R05G6.1, ZK757.1, H06A10.1, gnrr-7, C04C3.6, frpr-10, C11G6.2, AH9.4, linc-165, F14D7.4, T05C3.6, linc-141, C10C6.3, npr-44, M04C7.3,
wee-1.1, unc-50, inx-2, srsx-20, F46A8.11, sol-1, F11E6.10, srw-88, slo-2, grl-9, mps-2, nssp-46, C37C3.11, npr-26, kvs-3, B0563.6, F11E6.6, ifd-1, frpr-2, Y57A10A.24, Y22D7AR.12, ZC434.9, C08F8.6, C05C9.2, npr-19,
D1014.2, rga-2, grl-18, C47E8.10, Y65B4A.2, T03G11.10, C08F8.16, maf-1, F42A9.18, F54D1.6, ntr-2, pals-11, gst-23

Identifier: WBbt:0005045
Parent terms: is a interneuron; is a GABAergic neuron; is a head neuron; is a nerve ring neuron; is a embryonic cell; part of ventral ganglion (post)
